Organism: Homo sapiens
Source: TISSUES (Jensen lab), knowledge channel; confidence from 1 to 5
Aspect: BrendaTissueOBO

Genes annotated directly: confidence 4, UniProtKB-RC (10):
- AGK (acylglycerol kinase)
- CCKAR (cholecystokinin A receptor)
- CENPK (centromere protein K)
- LYRM2 (LYR motif containing 2)
- MLH1 (mutL homolog 1)
- MUC5AC (mucin 5AC, oligomeric mucus/gel-forming)
- MUC5B (mucin 5B, oligomeric mucus/gel-forming)
- NME5 (NME/NM23 family member 5)
- PMS1 (PMS1 homolog 1, mismatch repair system component)
- ZNF670 (zinc finger protein 670)

Term: gall bladder
A small, pear-shaped muscular sac, located under the right lobe of the liver, in which bile secreted by the liver is stored until needed by the body for digestion.
Identifier: BTO:0000493
Parent terms: is a bladder
